Organism: Caenorhabditis elegans
Source: Alliance of Genome Resources disease annotations
Evidence codes: IEA electronic annotation

Associated genes (1):
- F45G2.8 (Mitochondrial import inner membrane translocase subunit tim-16): implicated via orthology, IEA based on PAM16 (Hsa)

Disease: spondylometaphyseal dysplasia Megarbane-Dagher-Melike type
A spondylometaphyseal dysplasia that has material basis in homozygous or compound heterozygous mutation in the PAM16 gene on chromosome 16p13.3.
Identifier: DOID:0112304
Synonyms: Chondrodysplasia, Megarbane-Dagher-Melki Type; Megarbane-Dagher-Melike type chondrodysplasia; Megarbane-Dagher-Melki type of spondylometaphyseal dysplasia; PAM16-RELATED CONDITION; SMDMDM; spondylometaphyseal dysplasia, Megarbane-Dagher-Melki type
Parent terms: is a autosomal recessive disease; is a spondylometaphyseal dysplasia; is a Facies; is a Multiple Abnormalities; is a Dwarfism; is a Developmental Disabilities
